# vacuolar membrane

Organism: Homo sapiens
Source: Harmonizome dataset GO Cellular Component Annotations 2015
Set type: cellular component

The lipid bilayer surrounding the vacuole and separating its contents from the cytoplasm of the cell. (Gene Ontology, GO_0005774)

Genes (278):
ABCA2, ABCA5, ABCB9, ABCC10, ABCD4, ACP2, ACP3, AHNAK, ANKFY1, ANPEP, ANXA2, ANXA6, AP1B1, AP1G1, AP1M1, AP1M2, AP1S1, AP1S2, AP1S3, AP2M1, AP3B1, AP3D1, AP3M1, AP5B1, AP5M1,
AP5S1, ARL8A, ARL8B, ARRB1, ATG16L1, ATG16L2, ATG9A, ATG9B, ATP11A, ATP11C, ATP13A2, ATP6AP1, ATP6V0A2, ATP6V0A4, ATP6V0B, ATP6V0C, ATP6V0D1, ATP6V1A, ATP6V1B2, ATP6V1C1, ATP6V1C2, ATP6V1D, ATP6V1E1, ATP6V1G1, ATP6V1H,
BLOC1S1, CD164, CD1B, CD1D, CD63, CD68, CD74, CLCN5, CLCN6, CLCN7, CLEC16A, CLN3, CLN5, COL6A1, CP, CTNS, CUBN, CYB561A3, DAB2, DAGLB, DEPDC5, DNAJC13, DNAJC5, DPP4, DRAM1,
DRAM2, ECE1, EGF, ELAPOR1, ENPEP, ENPP1, ENTPD4, EVA1A, FLOT1, GAA, GABARAP, GABARAPL1, GABARAPL2, GBA1, GDAP2, GLMP, GNA11, GNAI1, GNAI3, GNAQ, GNB1, GNB2, GNB4, GPLD1, GPR137B,
GPR143, HGSNAT, HLA-DMB, HLA-DOA, HLA-DOB, HLA-DPA1, HLA-DPB1, HLA-DQA2, HLA-DQB1, HLA-DQB2, HLA-DRA, HLA-DRB1, HLA-DRB3, HLA-DRB4, HLA-DRB5, HPSE, HRG, IFITM3, IGF2R, IRGM, ITM2C, LAMP1, LAMP2, LAMP3, LAMTOR1,
LAMTOR2, LAPTM5, LITAF, LMBRD1, LNPEP, LRP1, LRP2, M6PR, MAP1LC3A, MAP1LC3B, MAP1LC3B2, MAP1LC3C, MARCHF1, MARCHF2, MARCHF8, MARCHF9, MCOLN1, MEAK7, MFSD12, MFSD8, MIOS, MMD, MTMR2, MTOR, MYL11,
MYO6, MYO7A, NAPA, NAPB, NAPG, NCSTN, NEU1, NPC1, NSF, OCA2, OSBPL1A, OSTM1, P2RX4, PCYOX1, PCYOX1L, PGAP6, PI4K2A, PIP4P1, PIP4P2, PLA2G4E, PLA2G4F, PLD1, PLEKHF1, PNPLA7, PSAP,
PSEN1, PSEN2, RAB12, RAB14, RAB2A, RAB5C, RAB7A, RAB9A, RAB9B, RDH14, RILP, RMC1, RNF13, RNF152, RPN2, RPTOR, RRAGA, RRAGB, SBF2, SCARB1, SCARB2, SIDT2, SLC11A2, SLC12A4, SLC15A3,
SLC15A4, SLC17A5, SLC22A17, SLC26A11, SLC29A3, SLC2A8, SLC30A2, SLC35F6, SLC36A1, SLC36A2, SLC36A3, SLC36A4, SLC38A9, SLC3A1, SLC44A2, SLC48A1, SLC49A4, SLC66A1, SLC7A14, SORT1, SPG11, SPHK2, SPNS1, SPNS2, SPNS3,
SPPL2A, SPPL2B, STARD3, STARD3NL, STK11IP, STX17, STX7, STX8, TCIRG1, TECPR1, TLR3, TLR7, TLR8, TLR9, TM6SF1, TM9SF1, TMBIM1, TMEM106B, TMEM138, TMEM165, TMEM175, TMEM192, TMEM59, TMEM63A, TMEM74,
TMEM79, TMEM9, TPCN1, TPCN2, TRIM23, TSPAN1, UBA1, UBA52, VAMP1, VAMP7, VAMP8, VASN, VMP1, VPS11, VPS16, VPS18, VPS33A, VPS33B, VPS35, VPS39, VPS41, VPS4B, VTI1B, WDR11, WDR41,
WIPI1, ZFYVE26, ZNRF2

Link: http://amigo.geneontology.org/amigo/term/GO:0005774
